GO term: phosphatidylinositol kinase activity
Species: Schizosaccharomyces pombe
Database: Gene Ontology annotations
Description: Catalysis of the reaction: ATP + a phosphatidylinositol = ADP + a phosphatidylinositol phosphate.
Identifier: GO:0052742
Synonyms: 1-phosphatidylinositol kinase activity
Parent terms: is a lipid kinase activity; is a phosphotransferase activity, alcohol group as acceptor
Child terms with annotated genes: 1-phosphatidylinositol-3-phosphate 5-kinase activity (1); 1-phosphatidylinositol 4-kinase activity (3); 1-phosphatidylinositol-3-kinase activity (1); 1-phosphatidylinositol-4-phosphate 5-kinase activity (1); 1-phosphatidylinositol-3-phosphate 4-kinase activity (1)
Aspect: molecular function
Evidence codes: IEA electronic annotation

Genes annotated directly (2):
- its3 (1-phosphatidylinositol-4-phosphate 5-kinase): enables, IEA
- fab1 (1-phosphatidylinositol-3-phosphate 5-kinase Fab1): enables, IEA

Further genes annotated to more specific terms (4):
lsb6, pik1, pik3, stt4
